# response to nickel cation

Organism: Rattus norvegicus
Source: Gene Ontology annotations
Aspect: biological process
Evidence codes: IDA direct assay; IEP expression pattern; ISO sequence orthology

Any process that results in a change in state or activity of a cell or an organism (in terms of movement, secretion, enzyme production, gene expression, etc.) as a result of a nickel cation stimulus.

Genes annotated directly (4):
- Hspa8 (heat shock protein family A (Hsp70) member 8): involved in, IEP PMID:15736156
- Alas1 (5'-aminolevulinate synthase 1): involved in, IEP PMID:925603
- Lct (lactase): involved in, IDA PMID:16819762
- Cacna1g (calcium voltage-gated channel subunit alpha1 G): acts upstream of or within, ISO

Identifier: GO:0010045
Synonyms: response to nickel
Parent terms: is a response to metal ion
